# PMC8755441-main.nxml--IRF1 KO IRF1

Organism: Homo sapiens
Source: Enrichr library Rummagene transcription factors
Set type: gene sets mined from supplementary tables of open-access papers
Resource: https://rummagene.com/

Genes (30):
- ACY1 (aminoacylase 1)
- ATG16L1 (autophagy related 16 like 1)
- ATM (ATM serine/threonine kinase)
- CIC (capicua transcriptional repressor)
- CIRSR (corepressor of RBPJ and splicing regulator)
- CLINT1 (clathrin interactor 1)
- DES (desmin)
- FMR1 (fragile X messenger ribonucleoprotein 1)
- FOXG1 (forkhead box G1)
- HDHD2 (haloacid dehalogenase like hydrolase domain containing 2)
- INO80E (INO80 complex subunit E)
- LAMB2 (laminin subunit beta 2)
- LRSAM1 (leucine rich repeat and sterile alpha motif containing 1)
- MRPL34 (mitochondrial ribosomal protein L34)
- OAS2 (2'-5'-oligoadenylate synthetase 2)
- PTER (phosphotriesterase related)
- QRICH1 (glutamine rich 1)
- RABL6 (RAB, member RAS oncogene family like 6)
- RCC1L (RCC1 like)
- SIPA1L3 (signal induced proliferation associated 1 like 3)
- SPTBN4 (spectrin beta, non-erythrocytic 4)
- SUPT7L (SPT7 like, STAGA complex subunit gamma)
- TANC1 (tetratricopeptide repeat, ankyrin repeat and coiled-coil containing 1)
- THBS2 (thrombospondin 2)
- TICRR (TOPBP1 interacting checkpoint and replication regulator)
- TMEM132A (transmembrane protein 132A)
- TMEM168 (transmembrane protein 168)
- UBAC1 (UBA domain containing 1)
- VTA1 (vesicle trafficking 1)
- ZBTB34 (zinc finger and BTB domain containing 34)

Study: PMC8755441
